Organism: Homo sapiens
Source: ChEA3, GTEx co-expression library
Content: the 300 genes whose expression follows the factor's most closely across GTEx samples

Co-expressed genes (300):
IL2RB, MYO1G, LCK, CARD11, HSH2D, ITGB7, GNGT2, SLFN12L, TBX21, RHOH, SH2D2A, DUSP2, ADGRG5, IL12RB1, TIGIT, KCNA3, MAP4K1, LY9, IL2RG, SKAP1, P2RY8, ITGAL, IL21R, SLAMF6, APOBEC3G,
CD96, APOBEC3D, DOCK2, ABI3, NCR3, PYHIN1, CYTIP, CD247, SPN, DENND1C, PLEK, CD5, GPR174, APOBEC3H, ZAP70, SP140, PTPN7, TSPOAP1-AS1, RASAL3, AKNA, PTPRCAP, PATL2, CD7, CD6, STK4,
CD3E, NFKBID, SLA2, SIT1, RHOF, PDCD1, LAX1, P2RY10, FCRL6, TCF7, CD244, FASLG, WIPF1, CTSW, GZMM, PTPN22, PRF1, LINC02384, CD37, CXCR3, ZC3H12D, STK10, NKG7, TXK, GZMB,
CD28, INPP5D, SEPTIN1, RAC2, HCST, CD40LG, SASH3, KLRK1, KIR3DX1, PCED1B-AS1, UBASH3A, NLRC3, KLRD1, GFI1, SAMD3, ISG20, IKZF3, CD86, ITK, LPXN, ANKRD44, ASTL, NRROS, CCR4, LINC00426,
PDE6G, SH2D1A, TRAF3IP3, CD160, FCMR, ICOS, KLRG1, CD8A, KLRB1, SYTL3, TGFB1, DOK2, MICB, GZMH, ZNF831, IKZF1, ARHGAP45, ACAP1, RUBCNL, XCL2, PSMB9, ANXA2R, FMNL1, TMEM156, GTPBP1,
APOBEC3F, KIR3DL2, XCL1, ZBP1, TMC8, DENND2D, CD300A, PLCG2, CD48, GRAP, LSP1, PIK3R5, CD2, HLA-B, CD27, NUP210, CD69, MAP4K2, PLCXD2, CD8B, SIPA1, GZMK, TNFRSF13C, TBC1D10C, POU2F2,
SLAMF7, NFKBIE, LINC01215, ARL4C, CD52, HELB, LCP2, CD3D, CERKL, SIGLEC17P, TNFRSF9, ZNF394, IRF5, GRAP2, KLRF1, MATN1-AS1, CORO7, TNF, TNFRSF1B, SIRPG, LAG3, FERMT3, GPR132, SHISAL2A, BTK,
GNLY, LIM2, TSPAN32, SLFN13, LINC01934, HLA-A, RINL, TAGAP, PTPN6, LIMD2, CLEC2D, TMC6, WDFY4, EOMES, IL24, TRAT1, ARHGEF1, SH3KBP1, IL27RA, ITGA4, KIR2DL3, LINC02481, CD3G, ZNF80, RAB8A,
SP110, KLRC4, ARHGAP30, DEF6, CYTH1, RELT, NCKAP1L, RRM2, CXorf38, ITGB2-AS1, TTC24, HCP5, TMIGD2, CXCR5, KIR3DL1, PIK3CD, NCR1, GZMA, LAPTM5, H1-3, IRF7, STAP1, SNX20, CD101, SCIMP,
LY86, REL, MOB3A, CRTC2, HAVCR2, CXCR4, CHST12, MFNG, RNF113A, LINC01678, UCP2, SPNS3, NLRC5, LYN, ARAP1-AS2, ARHGAP4, IL10RA, PSMB10, SCML4, CCR7, TRPV2, RNF166, FXYD5, ARID3B, ADCY7,
LILRB1, GPR18, CCDC88C, CSK, KIR2DL1, RMC1, NAPA-AS1, PARVG, PIM2, THEMIS, IFI30, HLA-F, TNFSF9, BATF, GPR183, S1PR5, PRSS57, CDC42SE2, AOAH, CD79A, FLT3LG, LINC00402, GPR55, LINC00618, MDS2,
SAILR, APOBEC3C, CD84, LAIR2, CD200R1, SEPTIN6, OSM, TAP1, NAPSB, ADAM8, HLA-DOB, CORO1A, BTN3A2, STK17B, RRN3P2, DOCK8, RHBDF2, ARID3A, ELF4, NMUR1, PLCB2, MCM5, PLAUR, GVINP1, BACC1

Transcription factor: RUNX3 (RUNX family transcription factor 3)
